Organism: Homo sapiens
Source: Enrichr library Rare Diseases AutoRIF ARCHS4 Predictions
Set type: genes associated with a disease
Resource: https://amp.pharm.mssm.edu/geneshot/

Genes (200):
ITIH1, FETUB, ABCG8, NR1I2, CYP4F2, HPN, HPD, ACSM2A, LPA, CRYAA, ADH1A, SERPINA1, CYP2C8, ALDH8A1, SLCO1B1, MTARC2, SARDH, SLC25A47, C4BPA, F12, CFHR2, ORM1, GJB1, BHMT, SEC16B,
SDS, ADH6, PGLYRP2, APOF, CFHR4, CYP2C9, SLC2A2, F2, A1BG, RBP5, CYP2E1, FGA, CYP2A6, ITIH3, SERPIND1, TF, CFHR5, GLS2, APCS, PC, ACOX2, SLC22A10, CYP2B6, HJV, LDHD,
ADH4, BAAT, C5, ACSM2B, FTCD, DMGDH, ABCC6, ANG, C8B, PON1, GLYATL1, SLC27A2, FCN2, APOC1, OGDHL, GLYCTK, UROC1, APOC4, ALDH1L1, CPB2, CYP4A11, GCGR, F11, HABP2, ACOT12,
HAO2, SULT2A1, ALB, SLC22A1, BHMT2, G6PC1, CFI, FGB, PROZ, SERPINA11, APOC2, MLXIPL, HPR, DPYS, AGT, HRG, A1CF, SLC28A1, ADH1C, C4B, VTN, FMO3, SERPINA7, HSD17B6, RDH16,
PRODH2, AZGP1P1, ABCB4, HAO1, GATM, PAH, AMDHD1, ANGPTL3, C8G, HGD, SLC10A1, HGFAC, KLKB1, C6, AGXT2, HPX, TFR2, AOX1, OTC, SERPINC1, C3P1, PLG, MBL2, AKR1C4, CPN2,
SLC22A7, CPN1, GNMT, F7, HYAL1, GLYAT, ASGR1, RP11-35N6.6, ARG1, RP5-966M1.6, TDO2, SHMT1, IGFALS, ACSM5, SERPINA10, PIPOX, POR, ASGR2, APOC4-APOC2, ABCB11, INHBC, AFM, APOH, AMBP, APOC3,
CYP8B1, SERPINA4, RP4-608O15.3, UGT2B4, C3, SERPINF2, CYP4A22, KNG1, UGT1A9, SAA4, GYS2, UGT1A4, APOA5, C2, PROC, EHHADH, CFHR1, F9, MST1, UGT2B15, ITIH4, UGT2B10, SERPINA5, MAT1A, GBP7,
DAO, GC, FGL1, C4A, ABCG5, HP, C9, TMPRSS6, EPHX1, SLC38A3, MAOB, C8A, F13B, UGT1A3, FGG, CFHR3, PLGLB2, MASP2, AGXT, RGN, ALDH4A1, MTND4P20, ORM2, RBP4, UGT2B7

Gene list: Succinic semialdehyde dehydrogenase deficiency
